# ZNF22 (zinc finger protein 22)

Organism: Homo sapiens
Source: GTRD 20.06
Method: at least one ChIP-seq meta-cluster of the factor in the promoter, -1000 to +100 bp from the transcription start site

Bound genes (1412):
A2ML1, AAR2, AASDHPPT, ABCA15P, ABCA5, ABCA8, ABCB10, ABCB11, ABCC4, ABCD4, ABCG5, ABI2, ABR, AC004063.1, AC004148.1, AC004461.2, AC005180.2, AC005625.1, AC005632.5, AC005692.2, AC008073.1, AC008250.2, AC008494.3, AC008537.2, AC008572.1,
AC008632.1, AC008655.2, AC008764.2, AC008883.2, AC009320.1, AC009902.3, AC010761.1, AC010761.2, AC011491.2, AC012462.2, AC012615.5, AC015674.1, AC015818.2, AC016722.3, AC020917.2, AC020978.3, AC021739.5, AC023347.1, AC025162.2, AC026333.3, AC026401.1, AC026785.3, AC068205.1, AC068790.7, AC073429.2,
AC073864.1, AC073896.4, AC074327.1, AC078962.3, AC080011.1, AC084824.4, AC090115.1, AC090774.2, AC091180.4, AC091271.1, AC093484.2, AC093668.2, AC104984.2, AC108463.2, AC108673.3, AC117503.1, AC118344.1, AC122108.2, AC125611.3, AC131649.1, AC134349.1, AC138811.1, AC145423.2, AC244517.12, ACIN1,
ACLY, ACP6, ACSM2A, ACTMAP, ACVR2A, ADAM19, ADAMTS16-DT, ADAR, ADCY10, ADGRE1, ADI1P3, ADK, ADRA1A, AFF4-DT, AGFG1, AGFG2, AGPAT3, AGPAT4, AHI1, AHSA1, AJ009632.2, AKAP12, AKT2, AL022315.1, AL031289.1,
AL031733.2, AL110115.2, AL117379.1, AL121655.1, AL121989.1, AL132657.2, AL137009.1, AL137779.1, AL138767.2, AL138831.1, AL139288.1, AL157392.3, AL157400.1, AL162311.1, AL357078.1, AL360091.3, AL365205.4, AL390778.1, AL442067.1, AL512662.1, AL513327.1, AL592148.3, AL596202.1, AL627171.1, ALG1,
ALG10, ALKBH4, AMZ2, ANAPC5, ANKRD20A5P, ANKRD23, ANKRD39, ANKUB1, ANPEP, ANTKMT, ANXA2, AP001020.1, AP001065.2, AP2M1, AP3B1, APH1B, APOL5, ARGLU1, ARHGAP17, ARHGAP25, ARHGAP45, ARHGEF38, ARHGEF7, ARID5A, ARPC3,
ARRB2, ASCC2, ATF7IP, ATF7IP2, ATG10, ATG13, ATG4C, ATP5MF, ATP5MF-PTCD1, ATP5MK, ATP6V0A1, ATP6V0A2, ATP6V0E1P4, ATP6V1E2, AURKC, B3GNT8, B4GALNT2, BANF1, BAX, BBS1, BCL11A, BCL6, BCLAF1, BEGAIN, BMI1,
BMPR1B, BPHL, BRF1, BRPF3, BYSL, C17orf100, C17orf75, C19orf44, C20orf96, C3orf62, C6orf52, CACNA1A, CALD1, CAMKK2, CAMSAP1, CANX, CAPNS1, CARD10, CARHSP1, CARM1, CASP9, CBFA2T2, CCDC107, CCDC12, CCDC138,
CCDC163, CCDC47, CCM2, CCNB3, CCNC, CCNE1, CCSAP, CCT8L1P, CDC25C, CDC42EP1, CDH10, CDH12, CDH7, CDIPT, CDIPTOSP, CDK12, CELF1, CELF5, CEP83, CERS2, CFAP299, CFAP53P1, CHCT1, CHD1, CHFR,
CHL1, CHMP2B, CHMP4C, CHMP6, CHPT1, CHRNA2, CIROZ, CLASP1, CLDN14-AS1, CLINT1, CLIP2, CLN3, CLTC, CMBL, CNTNAP2, COL12A1, COLGALT2, COMMD4, COPS4, COQ2, COQ3, COQ5, COQ7, COQ9, CORO1B,
COX6A1, COX6B1, CP, CPB2-AS1, CPNE1, CR1L, CREB3L4, CREM, CRYBG2, CRYGD, CRYZL1, CSN1S2AP, CSNK1A1P1, CTNNA1, CTNND1, CTXND1, CUTC, CUX1, CYFIP2, CYP1D1P, CYP2F1, CYTH1, DAB1-AS1, DAPK1, DARS1-AS1,
DARS2, DCBLD1, DCDC2, DCTN6, DDX10, DEFB108B, DEK, DENND6A-DT, DEUP1, DGKE, DGLUCY, DHRS3, DHX29, DHX36, DIP2C, DIPK1A, DLG1, DLGAP2, DMGDH, DNAH11, DNAH14, DNAJB6, DNAJC11, DNAJC2, DNASE1,
DNHD1, DNM1L, DNTTIP1, DOC2A, DOCK2, DOCK4, DOCK5, DOCK7, DOCK9, DOLK, DONSON, DPM3, DPY19L4P2, DPYSL3, DST, DTD1, DYNC2LI1, DZANK1, E2F2, EBF1, ECT2L, EEF1A1P49, EEF2, EGFL6, EHBP1-AS1,
EHMT1, EHMT2, EIF1AD, EIF3J, EIF4E, ELAC1, ELF1, ELP3, EML2, EML5, EML6, EMX2, EMX2OS, EN1, ENDOG, ENOX1, ENSG00000111780, ENSG00000115239, ENSG00000146147, ENSG00000151327, ENSG00000163156, ENSG00000168852, ENSG00000170919, ENSG00000181101, ENSG00000181741,
ENSG00000182351, ENSG00000183674, ENSG00000186076, ENSG00000186369, ENSG00000188002, ENSG00000188280, ENSG00000196605, ENSG00000197182, ENSG00000205215, ENSG00000205955, ENSG00000206120, ENSG00000213058, ENSG00000213452, ENSG00000214455, ENSG00000217680, ENSG00000218180, ENSG00000223714, ENSG00000223745, ENSG00000223777, ENSG00000224040, ENSG00000224289, ENSG00000225039, ENSG00000225194, ENSG00000225392, ENSG00000225496,
ENSG00000225585, ENSG00000225992, ENSG00000226499, ENSG00000227163, ENSG00000227240, ENSG00000227755, ENSG00000227773, ENSG00000227946, ENSG00000228330, ENSG00000228687, ENSG00000228814, ENSG00000229447, ENSG00000229608, ENSG00000229917, ENSG00000229922, ENSG00000230021, ENSG00000230409, ENSG00000230661, ENSG00000230832, ENSG00000231154, ENSG00000231170, ENSG00000231513, ENSG00000231909, ENSG00000232022, ENSG00000232568,
ENSG00000232999, ENSG00000233025, ENSG00000233683, ENSG00000233751, ENSG00000233818, ENSG00000233860, ENSG00000233929, ENSG00000234648, ENSG00000235559, ENSG00000235587, ENSG00000236698, ENSG00000236932, ENSG00000237298, ENSG00000237842, ENSG00000238132, ENSG00000238165, ENSG00000240036, ENSG00000240131, ENSG00000240777, ENSG00000241661, ENSG00000241788, ENSG00000242324, ENSG00000242814, ENSG00000243609, ENSG00000244627,
ENSG00000244712, ENSG00000249014, ENSG00000249599, ENSG00000249727, ENSG00000249776, ENSG00000250118, ENSG00000250130, ENSG00000250349, ENSG00000250666, ENSG00000250869, ENSG00000250962, ENSG00000251357, ENSG00000251489, ENSG00000253785, ENSG00000254553, ENSG00000254909, ENSG00000255051, ENSG00000255253, ENSG00000255444, ENSG00000255502, ENSG00000256861, ENSG00000257379, ENSG00000257611, ENSG00000257818, ENSG00000257994,
ENSG00000258011, ENSG00000258017, ENSG00000258072, ENSG00000258402, ENSG00000258469, ENSG00000258581, ENSG00000258645, ENSG00000258816, ENSG00000258935, ENSG00000259084, ENSG00000259635, ENSG00000260404, ENSG00000260565, ENSG00000260714, ENSG00000260991, ENSG00000261147, ENSG00000261190, ENSG00000261514, ENSG00000261832, ENSG00000262097, ENSG00000262678, ENSG00000263396, ENSG00000263684, ENSG00000263963, ENSG00000264176,
ENSG00000264404, ENSG00000264538, ENSG00000266289, ENSG00000266913, ENSG00000267147, ENSG00000267321, ENSG00000267518, ENSG00000267628, ENSG00000267653, ENSG00000267699, ENSG00000267986, ENSG00000269107, ENSG00000269968, ENSG00000270111, ENSG00000270858, ENSG00000270976, ENSG00000271267, ENSG00000271443, ENSG00000271741, ENSG00000272195, ENSG00000272305, ENSG00000272374, ENSG00000273654, ENSG00000274430, ENSG00000275823,
ENSG00000276569, ENSG00000276784, ENSG00000276884, ENSG00000277565, ENSG00000277689, ENSG00000277981, ENSG00000278287, ENSG00000278487, ENSG00000278963, ENSG00000278966, ENSG00000279042, ENSG00000279257, ENSG00000279483, ENSG00000279538, ENSG00000279631, ENSG00000279799, ENSG00000279821, ENSG00000279901, ENSG00000279921, ENSG00000280050, ENSG00000280211, ENSG00000280276, ENSG00000280320, ENSG00000280987, ENSG00000281873,
ENSG00000282501, ENSG00000283084, ENSG00000283171, ENSG00000283201, ENSG00000283257, ENSG00000283352, EP400P1, EPB41L3, EPCIP-AS1, EPM2A, ERAP1, ERCC4, EREG, ERG, ERICH6, ERICH6-AS1, ERN2, ERVH48-1, ESRRB, ETFA, ETFBKMT, EVA1A, F10-AS1, F3, F5,
FAHD1, FAM174B, FAM177B, FAM193A, FAM217B, FAM227B, FAM234A, FAM47B, FANCD2, FAXDC2, FBXL8, FBXO46, FBXW4, FBXW9, FCGR2A, FEZF1, FEZF1-AS1, FGD4, FIG4, FKBP10, FLCN, FLJ40288, FLOT1, FLT4, FLYWCH2,
FOXJ2, FOXP1, FOXP2, FRMD3, FRMD4A, FSCN1, FSTL4, FUT3, FXYD3, FZD9, GABARAP, GABRR1, GALNT18-AS1, GANC, GARIN1B, GARNL3, GARRE1, GAS1, GAS1RR, GAS2L3, GATAD2B, GBA1, GBA1LP, GCLM, GDF5,
GIT2, GLMN, GLO1, GLRX5, GLS2, GLT1D1, GLUD1P3, GMFB, GMNC, GMPR, GNAS, GOLGA7B-DT, GON4L, GOSR1, GPATCH1, GPATCH3, GPBP1L1, GPLD1, GPM6A, GPR160, GPR18, GPR19, GPR85, GPRC5A, GPX4,
GRIN2A, GRM7, GSTA4, GSTZ1, GTF3C1, H2AC17, H2AC25, H2BC11, H3C1, H3C12, H4C8, HAGH, HARBI1, HAX1, HCFC2, HDAC8, HELZ, HHAT, HIGD2B, HLCS, HMGCL, HMGXB4, HNRNPCP9, HNRNPD, HNRNPH1,
HNRNPU, HOMEZ, HOOK2, HOXB3, HPGD, hsa-mir-423, HSP90AA1, HSP90B1, IDH3A, IFI27L2, IFNA21, IGDCC3, IGFLR1, IGHVIII-5-1, IGLV2-8, IGLV7-46, IGSF9B, IL16, IL2RA, INE1, ING3, INTS14, INTS7, IQCE, IQGAP2,
IRAK4, IRGC, ISLR, ITGA5, ITGA8, ITPR2, ITPRID2, IYD, JMJD4, JPX, JTBP1, KALRN, KANSL3, KATNA1, KCNH5, KCTD5, KDM2B, KDM3B, KIF21A, KIF23, KIF2C, KLC4, KLHDC10, KLHL12, KLHL32,
KPNA6, KPNA7, KRABD2, KRT19, KRT7, KRT8P43, LBR, LCA5, LCA5L, LCORL, LDHB, LEMD1-AS1, LGALS3BP, LGALS8, LHX8, LIN7B, LINC00173, LINC00242, LINC00528, LINC00680, LINC00910, LINC01029, LINC01121, LINC01332, LINC01455,
LINC01471, LINC01547, LINC01553, LINC01649, LINC01758, LINC01766, LINC01926, LINC02028, LINC02202, LINC02219, LINC02225, LINC02236, LINC02269, LINC02281, LINC02351, LINC02371, LINC02608, LINC02613, LINC02828, LINGO3, LLGL2, LMAN1, LNCPRESS1, LOC100288637, LOC100419716,
LOC100420325, LOC100420966, LOC100422614, LOC101927020, LOC101927237, LOC101927727, LOC101928782, LOC102723896, LOC102724768, LOC105370769, LOC105372173, LOC105375875, LOC124900443, LOC124902769, LOC124903372, LOC124904542, LOC124904687, LOC389199, LONP2, LPP, LRCH3, LRIG1, LRRC27, LRRC3, LRRFIP1,
LRRIQ1, LRWD1, LSM14A, LTBP4, LUC7L2, LY6G6F, LY6G6F-LY6G6D, LYRM9, LYSMD1, MACF1, MACROH2A1, MAD1L1, MAP2K5, MAP2K6, MAP3K7CL, MAPK14, MAPK8IP3-AS1, MAPK9, MAPK9-DT, MARS1, MAST1, MAST2, MATN4, MAX-AS1, MBNL1-AS1,
MDH1, MEF2C-AS1, MEIS1, MELK, METAP1D, Metazoa_SRP, METTL2B, METTL5P2, MFF, MFGE8, MFN1, MFSD2A, MIA2, MIA3, MICAL2, MICAL3, MIER3, MIIP, MIR4477A, MIR4714, MIR4748, MIR4795, MIR5002, MIR5582, MIR6728,
MIR6747, MIR6797, MKI67, MKNK2, MKRN4P, MLLT10, MORF4L2, MPP2, MPPE1, MPZ, MRGPRD, MROH7, MRPL1, MRPL9, MS4A6A, MSI2, MSTN, MSX2, MT-ND4, MT-ND4L, MT-RNR2, MT-TV, MTCO3P12, MTCYBP43, MTHFD1L,
MTMR1, MTND3P9, MTND4LP12, MTND5P11, MTO1, MTREX, MTRFR, MUC19, MVP, MX2, MYB, MYBPC1, MYDGF, MYG1, MYNN, MYO19, MYRFL, MZF1, NAA25, NAALADL2, NAB1, NABP1, NAGPA, NAPSA, NAV1,
NBEAL1, NBPF1, NBR1, NCOA6, NCSTNP1, NDUFS7, NECTIN3, NEGR1, NEIL3, NEMF, NFE2, NFKB1, NFKBID, NFYC, NIFK-AS1, NKAIN1, NKX2-5, NLGN1, NMB, NOS1, NOSTRIN, NPDC1, NR2F1, NR2F2-AS1, NRCAM,
NRP1, NSL1, NSRP1, NT5DC1, NT5M, NTNG1, NUCB2, NUCKS1, NUDCD3, NUDT21, NUGGC, NUP188, NUP214, NUS1, NVL, OASL, OAT, OAZ2, ODF2, ODF4, OGFRL1, OPN5, OR10G2, OR11H4, OR5A1,
OR6C75, OSBPL1A, OSBPL8, OSTCP1, OTOL1, P2RX4, P3H4, PAGR1, PAK1, PARD3, PARP2, PAXBP1, PCBD2, PCBP1-AS1, PCNX2, PDCD10, PDCD5, PDE1B, PDE4D, PDLIM2, PER1, PF4, PFAS, PGAP1, PGRMC2,
PHF21A, PHF7, PHLDB3, PI16, PIGL, PIGV, PIK3IP1, PIK3R1, PKIG, PKMYT1, PKN3, PLAUR, PLBD2, PLCG1-AS1, PLEKHO1, PLK3, PLXDC1, PMCH, PMM1, PMS2P3, PNN, POLB, POLR1B, POLR1HASP, POLR2F,
POLR3A, PON2, POT1, PPARA, PPCDC, PPFIA1, PPIP5K2, PPP1R12B, PRC1, PRC1-AS1, PRICKLE1, PRKCQ-AS1, PRMT6, PRMT9, PRPF40A, PRPF40B, PRR13, PRR14, PRR5L, PRRC2B, PRRG1, PSG11, PSMA5, PSMA6, PSMB10,
PSMC3IP, PTCD1, PTCH1, PTGR1, PTK2B, PTPRG, PUM1, PXMP4, PYDC1, PYM1, QTMAN, RAB26, RABL6, RACK1, RALGPS2, RB1, RBCK1, RBM25, RBM39, RBM7, RBMS2, RC3H1, RENBP, REPS2, RERE,
RERGL, REXO4, RFWD3, RFXAP, RHOQ, RMND5A, RN7SKP106, RN7SL180P, RN7SL183P, RN7SL3, RN7SL341P, RN7SL40P, RN7SL654P, RN7SL678P, RN7SL67P, RNA5SP287, RNA5SP321, RNA5SP492, RNA5SP97, RNASEH1P2, RNF14P4, RNF217, RNF43, RNU2-2, RNU2-22P,
RNU4-21P, RNU6-1, RNU6-1011P, RNU6-1024P, RNU6-102P, RNU6-1233P, RNU6-1248P, RNU6-135P, RNU6-15P, RNU6-199P, RNU6-271P, RNU6-284P, RNU6-375P, RNU6-395P, RNU6-407P, RNU6-41P, RNU6-486P, RNU6-558P, RNU6-658P, RNU6-66P, RNU6-760P, RNU6-809P, RNU6-892P, RNU7-65P, RNY1P10,
RPA2, RPGRIP1, RPL10P5, RPL13AP2, RPL13P4, RPL17P36, RPL17P47, RPL21P10, RPL21P128, RPL21P64, RPL23A, RPL26, RPL26L1, RPL3, RPL32P26, RPL32P3, RPL35AP17, RPL36AP37, RPL36AP45, RPL39L, RPL7A, RPL7L1P12, RPL7P54, RPL8, RPPH1,
RPS14, RPS15AP13, RPS15AP29, RPS20P6, RPS23P8, RPS27AP8, RPS27L, RPS29, RPS4X, RPS5, RPS7, RPSA, RPSAP10, RPSAP53, RPSAP54, RPUSD2, RSRP1, RUFY1, RUFY2, RWDD2B, S100A2, S100PBP, SAFB2, SAMSN1-AS1, SAPCD2,
SAR1A, SASH1, SAT1, SAXO5, SAXO6, SCAMP3, SCARNA14, SCARNA20, SCARNA7, SCN3A, SCYL2, SDCBP, SDCCAG8, SEC11A, SEC14L1, SEL1L3, SELENOK, SEM1, SEMA3A, SENP7, SEPTIN2, SEPTIN7P1, SERPINB8P1, SERPINE3, SERPINF1,
SETDB2, SEZ6L2, SF3B4P1, SFRP4, SGSM3, SH3TC2, SHLD3, SIN3B, SIRPB2, SIRPD, SIRT6, SKIC8, SKIDA1, SKOR1-AS1, SLC16A1, SLC20A2, SLC25A13, SLC25A16, SLC25A27, SLC25A3, SLC25A30, SLC25A45, SLC27A2, SLC2A2, SLC35B1,
SLC39A1, SLC41A2, SLC4A7, SLC4A8, SLC7A1, SLC7A2, SLC7A8, SLC8B1, SLC9A1, SLC9A6, SLITRK4, SLX9, SMAD7, SMARCC2, SMG5, SMG6, SMG8, SMIM10L1, SNAP47, SNHG11, SNHG4, SNHG8, SNORA38, SNORA73B, SNORD114-19,
SNORD114-29, SNORD14E, SNORD36A, SNORD36B, SNORD36C, SNORD37, SNORD42A, SNORD4B, SNORD99, SNRPD1, SNX8, SOCS2, SPAG9, SPATA1, SPATA6, SPATS2, SPECC1, SPINT1-AS1, SPMIP10, SPOP, SPPL2A, SPPL3, SPRED2, SQSTM1, SRP14,
SRP68, SRP72P2, SRRD, SRRM1, SSBP1, ST3GAL6, STAG2, STAT6, STING1, STIP1, STK36, STMP1, STPG1, SUGT1P3, SULF1, SULT1A1, SUPT5H, SUSD5, SUZ12, SYNE1, SYNM, SYT11, SYTL1, TAAR5, TACO1,
TADA2A, TAF13, TAF15, TAF3, TAFA1, TAGAP, TASOR, TATDN3, TBC1D5, TBKBP1, TBL1XR1, TCEANC, TCF20, TCF4, TCF7L2, TCTN1, TDRD9, TEKT5, TENT2, TEX41, TFAP4, TFCP2, TFR2, TGFBR3, THUMPD3,
TIAM2, TICRR, TIMM44, TIMM8A, TIMM9, TJAP1, TLE2, TLR5, TMC5, TMCO4, TMEM131L, TMEM139, TMEM14C, TMEM150C, TMEM200A, TMEM248, TMEM260, TMEM59, TMEM79, TMEM87A, TMEM9, TMEM91, TMPOP2, TMT1A, TMTC1,
TNFRSF13C, TNFRSF9, TNKS, TNNT1, TNRC6A, TOP3A, TPH2, TPRG1LP1, TPTE2, TRAF4, TRAPPC12, TRAPPC13, TRAPPC2, TRDMT1, TRIM11, TRIM23, TRIP12, TRMT10B, TSEN15, TSPAN12, TTLL13, TWSG1-DT, TXN2, TXNRD2, TYK2,
U2SURP, UBAC2, UBAP2, UBASH3B, UBE2D2, UBE2V2P4, UBE3A, UBR1, UCK2, UGP2, UGT2B4, ULK2, UNKL, UQCC6, UQCRFS1, USE1, USP18, USP39, USP45, USP54, USP6NL-AS1, USP9X, UTP11, UTP18, VN1R20P,
VPS33A, VPS51, VPS53, VPS72, VPS8, VSIG10, WAC, WDFY3, WDR36, WDR54, WDR7, WDR74, WDR76, WDR89, WEE1, WFDC3, XIAP, XPO6, YAF2, YARS1, YDJC, YIPF6, YLPM1, Y_RNA, ZBTB21,
ZBTB22, ZBTB35, ZBTB8B, ZCCHC2, ZCCHC7, ZCCHC8, ZDHHC17, ZEB2, ZMYM6, ZMYND19, ZNF146, ZNF177, ZNF207, ZNF217, ZNF224, ZNF236, ZNF256, ZNF284, ZNF295-AS1, ZNF382, ZNF419, ZNF428, ZNF433, ZNF438, ZNF451,
ZNF544, ZNF57, ZNF573, ZNF575, ZNF605, ZNF624, ZNF664, ZNF677, ZNF689, ZNF696, ZNF763, ZSWIM4
